LINC00677
Homo sapiens, Enrichr library lncHUB lncRNA Co-Expression

Set type: genes whose expression correlates most with the named gene across public RNA-seq samples
Resource: https://amp.pharm.mssm.edu/lnchub/

Genes (100):
- ABCA7 (ATP binding cassette subfamily A member 7)
- ADA2 (adenosine deaminase 2)
- ADAM8 (ADAM metallopeptidase domain 8)
- ADCY7 (adenylate cyclase 7)
- ADGRE1 (adhesion G protein-coupled receptor E1)
- ADGRE3 (adhesion G protein-coupled receptor E3)
- AOAH (acyloxyacyl hydrolase)
- ARHGAP30 (Rho GTPase activating protein 30)
- ARRB2 (arrestin beta 2)
- ATG16L2 (autophagy related 16 like 2)
- BIN2 (bridging integrator 2)
- C19orf38 (chromosome 19 open reading frame 38)
- C1orf162 (chromosome 1 open reading frame 162)
- CD300C (CD300c molecule)
- CD300E (CD300e molecule)
- CD300LB (CD300 molecule like family member b)
- CD300LF (CD300 molecule like family member f)
- CD33 (CD33 molecule)
- CFP (complement factor properdin)
- CLEC12A (C-type lectin domain family 12 member A)
- CTSS (cathepsin S)
- CX3CR1 (C-X3-C motif chemokine receptor 1)
- CYBB (cytochrome b-245 beta chain)
- CYTH4 (cytohesin 4)
- DENND4B (DENN domain containing 4B)
- DMXL2 (Dmx like 2)
- DPEP2 (dipeptidase 2)
- EVI2B (ecotropic viral integration site 2B)
- FCN1 (ficolin 1)
- FGD2 (FYVE, RhoGEF and PH domain containing 2)
- FGR (FGR proto-oncogene, Src family tyrosine kinase)
- FMNL1 (formin like 1)
- GMIP (GEM interacting protein)
- HCK (HCK proto-oncogene, Src family tyrosine kinase)
- HK3 (hexokinase 3)
- IL17RA (interleukin 17 receptor A)
- IRF5 (interferon regulatory factor 5)
- ITGAL (integrin subunit alpha L)
- ITGAM (integrin subunit alpha M)
- ITGAX (integrin subunit alpha X)
- ITGB2 (integrin subunit beta 2)
- ITGB7 (integrin subunit beta 7)
- LILRA1 (leukocyte immunoglobulin like receptor A1)
- LILRA2 (leukocyte immunoglobulin like receptor A2)
- LILRA6 (leukocyte immunoglobulin like receptor A6)
- LILRB1 (leukocyte immunoglobulin like receptor B1)
- LILRB2 (leukocyte immunoglobulin like receptor B2)
- LILRB3 (leukocyte immunoglobulin like receptor B3)
- LST1 (leukocyte specific transcript 1)
- MEFV (MEFV innate immunity regulator, pyrin)
- MILR1 (mast cell immunoglobulin like receptor 1)
- MNDA (myeloid cell nuclear differentiation antigen)
- MPEG1 (macrophage expressed 1)
- MS4A14 (membrane spanning 4-domains A14)
- MS4A4E (membrane spanning 4-domains A4E)
- MYO1F (myosin IF)
- NCF1 (neutrophil cytosolic factor 1)
- NCF2 (neutrophil cytosolic factor 2)
- NFAM1 (NFAT activating protein with ITAM motif 1)
- NLRC4 (NLR family CARD domain containing 4)
- NLRP12 (NLR family pyrin domain containing 12)
- OR52K1 (olfactory receptor family 52 subfamily K member 1)
- OR52K2 (olfactory receptor family 52 subfamily K member 2)
- OR9A4 (olfactory receptor family 9 subfamily A member 4)
- PEAK3 (PEAK family member 3)
- PGS1 (phosphatidylglycerophosphate synthase 1)
- PIK3R5 (phosphoinositide-3-kinase regulatory subunit 5)
- PILRA (paired immunoglobin like type 2 receptor alpha)
- PLCB2 (phospholipase C beta 2)
- PTAFR (platelet activating factor receptor)
- PTPN6 (protein tyrosine phosphatase non-receptor type 6)
- RASGRP4 (RAS guanyl releasing protein 4)
- RELT (RELT TNF receptor)
- RGS19 (regulator of G protein signaling 19)
- RIPOR2 (RHO family interacting cell polarization regulator 2)
- RNF207 (ring finger protein 207)
- SCIMP (SLP adaptor and CSK interacting membrane protein)
- SH3BP2 (SH3 domain binding protein 2)
- SIGLEC14 (sialic acid binding Ig like lectin 14)
- SIGLEC7 (sialic acid binding Ig like lectin 7)
- SIGLEC9 (sialic acid binding Ig like lectin 9)
- SIRPB1 (signal regulatory protein beta 1)
- SIRPB2 (signal regulatory protein beta 2)
- SIRPD (signal regulatory protein delta)
- SPI1 (Spi-1 proto-oncogene)
- SSH2 (slingshot protein phosphatase 2)
- STAT6 (signal transducer and activator of transcription 6)
- TCIRG1 (T cell immune regulator 1, ATPase H+ transporting V0 subunit a3)
- TEPSIN (TEPSIN adaptor related protein complex 4 accessory protein)
- THEMIS2 (thymocyte selection associated family member 2)
- TLR2 (toll like receptor 2)
- TLR8 (toll like receptor 8)
- TMEM71 (transmembrane protein 71)
- TNFAIP2 (TNF alpha induced protein 2)
- TREML4 (triggering receptor expressed on myeloid cells like 4)
- TRIM38 (tripartite motif containing 38)
- TYK2 (tyrosine kinase 2)
- UBA7 (ubiquitin like modifier activating enzyme 7)
- VCAN (versican)
- VSIR (V-set immunoregulatory receptor)
